Organism: Homo sapiens
Source: ChEA3 tissue library, osteoblast
Content: genes co-expressed with the factor in samples of this tissue

Co-expressed genes (300):
ZNF843, C1orf167, MYO1F, TMEM78, ATG10, GABRG3, MPLKIP, ANAPC16, DMAC2L, GPM6A, PRXL2C, ZNF283, BTBD7P1, TCEAL4, DPPA4, SCRT2, DNAJC21, SIAE, CICP27, CSKMT, SNHG32, CDKL1, ANKDD1A, YIPF4, SPIB,
KIN, PRODH, FUT2, HOPX, RP11-58E21.1, AC016712.1, ZNF674, KBTBD12, PTCRA, TTLL11, PRB1, SYF2, LRG1, VENTXP4, CTC-543D15.1, CXCR2, GPR82, MAS1, CEACAM8, HES2, COMMD6, MTO1, TMEM220, TCF23, SEC14L3,
MARVELD3, SMIM19, LCN8, RP11-229P13.2, C9orf152, ABHD1, SACK1A, PCNPP2, ERN2, CCDC90B, PSMG4, TRPM6, CCDC148, OR4C3, VIL1, AC093826.1, MS4A10, PPCS, PANK2, SLC25A53, XKR9, PRSS27, RAB13, DRC8, AC109486.1,
OLA1P2, SLC2A4, AC092933.4, RGS9, TCEAL3, CYP4F11, BTBD17, GPX4, SERF1A, TPGS1, BBIP1, DNAAF1, KIAA1210, CTRC, PHF14, ZNF354B, ACSL6, KRT8P7, SLC22A6, PTCH2, HMGN5, CCDC88B, RP11-66N5.2, CA14, A1BG,
RP11-570L14.1, FOXA2, SLC25A21, RP9P, CTB-159G17.3, C9orf85, RHBG, TMBIM7P, ZCCHC9, METTL8, HINT3, GUCY2EP, RWDD1, LRRC69, SIGLEC10, RPL7, BPIFA2, FSD2, OR1X1P, POLR3GL, OR5BD1P, UQCRB, CCDC38, ZFAND1, TLCD2,
ZNF771, AGBL2, PRAMEF7, AP006285.1, AP006285.2, ZSCAN10, TSLIG1, SMIM20, USHBP1, NPHP1, SV2C, NDUFAF8, CABP4, MTND2P12, TOX3, APOE, CDH12, C22orf39, SMIM8, SPATA31D4, IZUMO1, RP3-499B10.3, MTURN, ZNF585A, NFYB,
PIGP, AC007040.11, RBM47, IKZF3, SLC71A3P, MSANTD1, SLC3A1, LDHBP1, COA8, CYP2F1, FDX1, ACYP2, PROP1, LCN15, DSCR4, MCMDC2, CGNL1, AP4S1, SH2D3A, CZIB, SULT1C4, ZNF506, TSSC2, ESF1, RP11-820K3.3,
EPS8L3, DNAJC19, HYAL4, LMOD3, LINC02694, MEFV, RP11-467J12.4, PNLIPRP1, ZNF157, XXBAC-BCX105G6.12, EIF3E, HMGB1P17, PLA2G2C, PDCD6IPP2, APOB, RP11-380D15.2, ZNF428, KCNJ6, PTPN11, RASSF3, COX6C, SLC34A2, AK9, ARIH2OS, PCDHB1,
C2orf15, ZRSR2, SERPINA6, CASP16P, NSA2, RPS27L, ZNF3, SELENOH, RP11-44M6.3, TRIM7, CARINH, TATDN1, HMGB1P39, RPL37, WNT4, FFAR4, RPL17, TEX101, ZNF688, SPAG16, UPB1, NPHS1, HLA-V, DUSP28, CAMLG,
MAB21L4, RPL23, IGKV1D-17, LIPT1, RP11-641C17.4, SPATA21, ZKSCAN3, TCEAL2, KLK2, H2BC26, LRFN2, NDUFB1, CSF2RA, SMIM10L1, PPIAL4G, SVOPL, DSG3, PSMC3IP, ZNF665, PTPN2, CFDP1, ATP5F1E, ZNF599, RPL26, RPS6P20,
SYTL1, C2orf81, MRPS18C, PRAMEF33, MOCS2, TSLIG3C, ZC3H8, RP11-382A20.3, RBIS, MAGEA9B, RP11-362F19.2, STKLD1, ZNF383, PIN4, IGIP, IGHG1, PDLIM1P1, CHCHD7, RPS12, FAM153A, C15orf40, CTC-281F24.3, HNRNPA3P16, SYNJ2BP, MAP3K13,
DEMA1, LIM2, CFAP144P1, RP11-2I17.1, ZNF891, ATP1B4, PRR34, KGD4, MORN3, AAMDC, OR4F17, FLYWCH2, CDC26, TOMM7, EPPIN, MYT1L, NECTIN4-AS1, ALDH1L1, ECEL1P1, GCNT1P5, MGAM2, GCHFR, LLPH, RPL31, CFAP68

Transcription factor: ZFHX3 (zinc finger homeobox 3)
